# positive regulation of G2/M transition of mitotic cell cycle involved in cellular response to nitrogen starvation

Organism: Nakaseomyces glabratus CBS 138
Source: Gene Ontology annotations
Aspect: biological process
Evidence codes: IEA electronic annotation

Any positive regulation of G2/M transition of mitotic cell cycle that is involved in cellular response to nitrogen starvation.

Genes annotated directly (1):
- RIM15 (protein kinase RIM15): acts upstream of or within, IEA

Identifier: GO:1905287
Synonyms: positive regulation of mitotic entry involved in cellular response to nitrogen starvation
Parent terms: is a positive regulation of G2/M transition of mitotic cell cycle; part of cellular response to nitrogen starvation
